# ribonuclease III activity

Organism: Aspergillus nidulans FGSC A4
Source: Gene Ontology annotations
Aspect: molecular function
Evidence codes: IBA biological aspect of ancestor; IEA electronic annotation

Catalysis of the endonucleolytic cleavage of RNA with 5'-phosphomonoesters and 3'-OH termini; makes two staggered cuts in both strands of dsRNA, leaving a 3' overhang of 2 nt.

Genes annotated directly (1):
- ANIA_11224 (ribonuclease III): enables, IBA; IEA

Genes annotated directly: enables, IEA (4):
ANIA_05408, ANIA_00997, dcl2, ANIA_08794

Identifier: GO:0004525
Parent terms: is a RNA endonuclease activity producing 5'-phosphomonoesters, hydrolytic mechanism; is a double-stranded RNA-specific ribonuclease activity
